# ADNP2

Organism: Homo sapiens
Source: miEAA, NPInter mature

microRNAs (48):
hsa-miR-1290 hsa-miR-3171 hsa-miR-548p hsa-miR-584-5p hsa-miR-556-3p hsa-miR-205-3p hsa-miR-618 hsa-miR-30a-3p hsa-miR-218-2-3p hsa-miR-154-3p hsa-miR-222-3p hsa-miR-30e-3p hsa-miR-622 hsa-miR-101-3p hsa-miR-199a-3p hsa-miR-888-3p hsa-miR-944 hsa-miR-610 hsa-miR-634 hsa-miR-335-3p hsa-miR-30d-3p hsa-miR-876-3p hsa-miR-302c-3p hsa-miR-26b-3p hsa-miR-494-3p
hsa-miR-548x-3p hsa-miR-934 hsa-miR-96-5p hsa-miR-543 hsa-miR-425-3p hsa-miR-3143 hsa-miR-770-5p hsa-miR-579-3p hsa-miR-7-2-3p hsa-miR-338-3p hsa-miR-4328 hsa-miR-495-3p hsa-miR-221-3p hsa-miR-517b-3p hsa-miR-7-1-3p hsa-miR-3167 hsa-miR-29a-3p hsa-miR-487a-3p hsa-miR-200a-3p hsa-miR-3065-3p hsa-miR-141-3p hsa-miR-548d-3p hsa-miR-570-3p
